vestibular receptor cell development
Canis lupus familiaris, Gene Ontology annotations

The process whose specific outcome is the progression of a vestibular receptor cell over time, from its formation to the mature structure. Cell development does not include the steps involved in committing a cell to a specific fate.

Identifier: GO:0060118
Synonyms: vestibular hair cell development
Parent terms: is a inner ear receptor cell development; part of vestibular receptor cell differentiation
Child terms with annotated genes: vestibular receptor cell morphogenesis (1)
Aspect: biological process
Evidence codes: IEA electronic annotation

Genes annotated directly (1):
- GRXCR1 (glutaredoxin and cysteine rich domain containing 1): involved in, IEA

Further genes annotated to more specific terms (1):
- PLS1 (plastin 1)
